extracellular matrix binding
Macaca mulatta, Gene Ontology annotations

Binding to a component of the extracellular matrix.

Identifier: GO:0050840
Synonyms: extracellular matrix constituent binding
Parent terms: is a binding
Child terms with annotated genes: laminin binding (20); microfibril binding (4); collagen fibril binding (2)
Aspect: molecular function
Evidence codes: IBA biological aspect of ancestor; IEA electronic annotation; ISS sequence or structural similarity

Genes annotated directly (3):
- SMOC2 (SPARC related modular calcium binding 2): enables, IBA
- ADGRG1 (adhesion G protein-coupled receptor G1): enables, IEA; ISS
- CLEC14A (C-type lectin domain containing 14A): enables, IBA

Genes annotated directly: enables, IBA; IEA (5):
FBLN2 SMOC1 CD248 DMP1 VTN

Genes annotated directly: enables, IEA (18):
OLFML2B ITGA2B ITGAV TGFBI ADAMTS15 SPARC SPP1 ADAMTS5 CCN1 BGN SPOCK2 THSD1 ELN SSC5D ITGB3 OLFML2A THBS1 DCN

Further genes annotated to more specific terms (24):
- MFAP5 (microfibril associated protein 5)
- ADAM9 (ADAM metallopeptidase domain 9)
- AGRN (agrin)
- LRRC15 (leucine rich repeat containing 15)
- LTBP1 (latent transforming growth factor beta binding protein 1)
- DAG1 (dystroglycan 1)
- PLEKHA2 (pleckstrin homology domain containing A2)
- ADGRG6 (adhesion G protein-coupled receptor G6)
- ACHE (acetylcholinesterase)
- SLIT2 (slit guidance ligand 2)
- CTSS (cathepsin S)
- SHH (sonic hedgehog signaling molecule)
- CHADL (chondroadherin like)
- NID1 (nidogen 1)
- RPSA (ribosomal protein SA)
- GPC1 (glypican 1)
- BCAM (basal cell adhesion molecule)
- LTBP2 (latent transforming growth factor beta binding protein 2)
- LACRT (lacritin)
- ITGB1 (integrin subunit beta 1)
- LGALS3 (galectin 3)
- TNXB (tenascin XB)
- PXDN (peroxidasin)
- ADAMTSL2 (ADAMTS like 2)
